Organism: Homo sapiens
Source: Enrichr library BioPlex 2017
Set type: proteins that physically interact with the named protein or belong to its complex
Resource: http://bioplex.hms.harvard.edu/

Genes (11):
- C6orf141 (chromosome 6 open reading frame 141)
- DNAJC7 (DnaJ heat shock protein family (Hsp40) member C7)
- DOCK5 (dedicator of cytokinesis 5)
- IFT122 (intraflagellar transport 122)
- IFT43 (intraflagellar transport 43)
- IFTAP (intraflagellar transport associated protein)
- LRRC27 (leucine rich repeat containing 27)
- RAD51D (RAD51 paralog D)
- TKT (transketolase)
- TULP2 (TUB like protein 2)
- TULP3 (TUB like protein 3)

Gene set: WDR19
